Organism: Homo sapiens
Source: Rat Genome Database disease ontology annotations
Evidence codes: IAGP association of genotype and phenotype

Genes annotated directly (1):
- SPOP (speckle type BTB/POZ protein): IAGP from ClinVar; IAGP from OMIM; IAGP from ClinVar PMID:25741868

Disease: Nabais Sa-de Vries Syndrome, Type 1
Identifier: DOID:9001256
Synonyms: NEDMIDF; neurodevelopmental disorder with microcephaly and dysmorphic facies; NSDVS1
Parent terms: is a microcephaly; is a Facies; is a Neurodevelopmental Disorders
